Disease: syndromic X-linked intellectual disability 94
Species: Rattus norvegicus
Database: Alliance of Genome Resources disease annotations
Description: A syndromic X-linked intellectual disability characterized by moderate intellectual disability with variable occurrence of asthenic body habitus, dysmorphic features, autistic features, macrocephaly, seizures, myoclonic jerks, and hyporeflexia that has material basis in mutation in the GRIA3 gene on chromosome Xq25.
Identifier: DOID:0060823
Synonyms: disrupted sleep-wake cycle with developmental delay and learning difficulty; GRIA3-RELATED CONDITION; MENTAL RETARDATION, X-LINKED, SYNDROMIC 29; mental retardation, X-linked, syndromic, Wu type; MRX94; MRXS29
Parent terms: is a syndromic X-linked intellectual disability
Evidence codes: IEA electronic annotation

Associated genes (1):
- Gria3 (glutamate ionotropic receptor AMPA type subunit 3): implicated via orthology, IEA based on GRIA3 (Hsa)
